lipid transport involved in lipid storage (GO:0010877)
Homo sapiens, miEAA, GO Annotations indirect mature

microRNAs (3):
- hsa-miR-1908-5p
- hsa-miR-199a-5p
- hsa-miR-199a-3p
